# IRF7 (interferon regulatory factor 7)

Organism: Homo sapiens
Source: ChEA3 tissue library, breast
Content: genes co-expressed with the factor in samples of this tissue

Co-expressed genes (300):
PARP10, GSDMD, TRAPPC14, SIGIRR, CDK11A, ATP13A1, SHFL, TCIRG1, TYMP, SAP25, HDAC10, SPPL2B, PIDD1, PNKP, HEXD, RABEP2, TMEM175, MIB2, PTOV1, IDUA, TNK2, WASH2P, XAF1, TMEM259, OGFR,
GRAMD1A, DHX58, ASPSCR1, TNFRSF14, PPP2R3B, RP11-231C14.4, LIME1, WASH3P, HGS, MAPK8IP3, ZBTB48, CEP131, TSNARE1, ZFTRAF1, RHPN1, PPP1R16A, LRRC56, AKAP8L, ARHGAP4, WASH7P, VPS16, CHKB, NPIPB3, SHARPIN, NOXA1,
FASTK, HSF4, WASH6P, CLASRP, CBLN3, PIGQ, RP11-274B21.3, KIFC2, CUL9, CIMAP1B, MICAL1, MYL5, ACAP3, TYK2, TBC1D17, PPP1R12C, TAFAZZIN, TP53I13, DPP7, B4GALNT4, SLC4A3, RHOT2, C1orf159, TELO2, SLC27A3,
ANO9, ABCA7, MIIP, CPT1B, FAAP100, CAPN10, ZNF205, ZNF692, RFNG, TECPR1, ZNF775, UNC93B1, MED25, RP11-106M3.2, RASSF7, LRCH4, IZUMO4, E4F1, AP1G2, NFKB2, CRACR2B, IRF3, TSC2, YJU2B, AKAP17A,
PLA2G4B, ADCK5, WASHC1, CLCN7, AGAP6, DMPK, TEPSIN, PIP5K1C, RTEL1-TNFRSF6B, APBB3, FAM193B, VILL, TUBGCP6, LGALS9, ISYNA1, RAB40C, AXIN1, NME3, AGAP5, PCSK4, MYO15B, CHKB-CPT1B, EMC10, RHBDD3, XAB2,
CCDC106, KAT2A, GLI4, SYMPK, ZC3H3, LMNTD2, PLCB2, TNK1, CCDC191, MICALL2, SLC49A3, MCRIP1, CYBC1, PKD1P6, ZMIZ2, ZNF362, SLC38A10, NPIPB5, MMP17, NOC4L, HMGN2P28, ANKRD13D, PPM1J, PILRB, PCED1A,
ARHGEF1, KRI1, ABHD17A, NOL3, CFAP410, SLC66A2, CCDC159, ANKRD11, GS1-124K5.9, TTLL3, NPIPA1, RNF31, MAF1, FAM156B, USP36, INTS11, RP11-1212A22.4, LMF2, GAS2L1, SULT1A3, ATG4B, RING1, CNKSR1, DNAAF8, TRABD,
KCTD13, ZNF135, TMEM86B, SGSM2, SCO2, RP11-616K22.1, LCAT, GRK2, RP5-867C24.1, CAPN15, HOOK2, ADAMTS10, RP11-514P8.6, DGKQ, SIX5, LZTS2, RBCK1, FAAH, TAF1C, SHC2, ARFGAP1, NPIPA7, CCDC57, TRMT1, PLEKHG5,
HDAC7, CC2D1A, TMEM198, BRF1, WDR90, TSPOAP1, PTPN6, SLC67A1, SSBP4, VPS9D1, KAT5, ATG14, SAFB2, BICRA, CCS, AGAP9, ST6GALNAC6, BICDL2, D2HGDH, DUX4L37, PHB1P19, SLC25A29, MGRN1, ENKD1, EML3,
FHIP2B, NANOGP7, AMN, SDCBP2P1, AGER, IFITM1, DNAJC4, AC093724.2, RP11-76N22.1, SGSM3, CCT8L2, SFSWAP, CCIN, GU182352.1, LRRC45, SLC12A7, THRA, DHX34, ECHDC2, CDRT4, CICP5, AC068042.1, EXOSC4, CEACAM21, RP11-815I9.3,
CAMSAP3, PNPLA7, AC008746.10, CTD-2583A14.11, MROH1, CTD-2533K21.2, RP11-541H12.1, STK25P1, KRT8P27, CTD-3187F8.12, USP20, IRF9, LL22NC03-22A12.9, RP1-48J14.1, NT5C1A, RP11-174E22.2, OR4C3, BEND5, UNC93B8, OR6K6, ATP5PBP6, BECN2, CTBP1, DENND6B, RP11-81A22.5,
PRRT1, OR10AH1P, KRTAP9-7, MZF1, TRMT2A, RP11-560A7.1, AC009892.2, RP11-211N8.6, CACNA2D2, SF3A2, RP11-182E14.1, RESP18, GAA, ANO8, DUS1L, CDK11B, RP11-339B21.8, AC005255.5, HAUS8P1, SOCS2P1, LMF1, RP11-314N2.2, PHRF1, CCDC9, EPS8L1
